Gene set: hsa-miR-519c-3p
Species: Homo sapiens
Database: Harmonizome dataset TargetScan Predicted Conserved microRNA Targets
Link: http://www.targetscan.org/cgi-bin/targetscan/vert_70/targetscan.cgi?mirg=hsa-miR-519c-3p
Set type: microRNA
Association: target gene-microRNA associations predicted using conserved miRNA seed sequences
Measurement: association by computational motif search

Genes (922):
RTN1, TSHZ2, CXCL12, FMR1, ARID4B, RAD51B, WDR20, FOXF2, TMEM170B, SKIDA1, LCLAT1, JAKMIP1, HAUS6, SLAIN1, TLX1, RAB8A, FSTL5, R3HDM1, ATM, STXBP5L, PIGA, MBNL1, CAPRIN2, TOM1L2, NELL2,
RNF216, ACTL6A, TOX3, ABHD3, FZD6, CR2, PIGS, IKZF2, SLC17A6, SYDE2, CCDC88A, ASXL2, BMP6, RNLS, PIK3AP1, UBA6, HSPA13, KIF13A, IRF2BP2, PCYOX1, SNX5, POLQ, CDK2, RNF128, HNRNPUL1,
USP28, ZBTB5, FAM78A, BTG3, STK38L, OTUD7B, TP63, UVRAG, RPRD2, ITGB4, COMMD6, RBM25, TRIM37, RORB, ADAMTS8, TANC2, PRDM16, UHRF2, PECAM1, GDA, RBM33, DAZAP2, BAHD1, LMX1A, SEMA4B,
ARID4A, ATG16L1, KMT2A, MIGA2, ZDHHC14, PTHLH, CAMSAP2, USP3, SAMTOR, FILIP1L, ARHGAP29, FANCM, HSPA8, SORL1, ZFYVE16, HS3ST5, FJX1, PPP2R1B, BOC, RCHY1, BECN1, UEVLD, RBBP6, NABP1, ZFYVE9,
USP31, SOS1, ADARB2, STK17B, SEMA7A, GRB10, KBTBD2, EFNA5, ANKRD29, CEP97, TGFBR2, ZNF280C, ATP2C1, ZBTB18, BNC1, BMPR2, SMAD7, GLS, SVIL, SATB2, ST8SIA4, ZNF652, FGF9, MASTL, TOM1L1,
FBXO48, CSGALNACT1, ZNFX1, ACVR1, ARHGAP12, DPYSL2, CPEB3, CCL1, KREMEN1, SSH2, ELK3, LSM14B, ITPRIPL2, ZNF704, CENPQ, RFX3, SMOC2, ARHGAP24, RPS6KA5, RAPGEF4, TSG101, HOXB3, CRY2, DORIP1, TAOK3,
AFG1L, TESK2, KMT2B, CASD1, UBC, LRRC55, JAK1, MARK2, BLCAP, ABRAXAS2, SLC25A12, NKIRAS1, HBP1, SNRK, IER3IP1, DNAJC16, TFCP2L1, PGM2L1, PPP1R3B, EREG, PURB, SSH1, SMCR8, AGO1, TBC1D15,
NPAS2, NCKAP5, PKD2, TMEM50A, ADGRD1, SUV39H1, SASH1, KCNN2, FRMD6, HABP4, GOSR1, SRGAP1, HIF1AN, MAB21L1, GOLGA1, DYNC1LI2, TSC22D1, B3GALT2, GAB1, CHST11, ARX, DAB2, STYX, ZFAND4, BTBD7,
RSRP1, CHRM2, BAG5, CRIPT, KIF23, MBD4, HPS5, ENPP5, RRAGD, NHLH2, ARHGAP1, CPEB1, SGTB, RASD1, APH1A, E2F7, ANKIB1, CPEB2, EPHA4, SINHCAF, CENPO, MOSMO, TBXAS1, PDGFRA, CUL3,
HOXA3, DNAJB6, CDADC1, FYCO1, PHLPP2, NFIA, EEA1, ZNF236, ARAP2, CRISPLD1, ASF1A, WDFY3, RAB10, RBAK, ZC3H7B, HIVEP2, CRCT1, HAS2, MSMO1, KLHL20, FIBIN, NRP2, MEX3D, NIPA1, ENTPD4,
IRAK2, PAK6, PAPOLA, SMOC1, SAR1B, HECA, PTPN4, HEY2, CEMIP, CELF2, ARL1, PEX5L, NPLOC4, SOCS7, HIF1A, DCBLD2, DMRT3, APCDD1, NIN, CD69, PSD, HOXD8, ZNF217, MIMS1, KPNA3,
FBXL5, PLEKHA8, SLC40A1, KCND2, ABCE1, ZPLD1, PRKAA1, QKI, SOX4, E2F2, ORAI1, EPC2, LDLR, PIKFYVE, NRSN1, PKNOX1, CANT1, EMSY, RUFY2, TWF1, SLC35D1, RAP2C, PRR15, PGP, EFCAB14,
MAP3K2, ACVR1C, ING1, NBEA, ARHGAP42, TNFRSF21, CEP120, FAM13A, SRSF7, BRWD1, LPGAT1, EPHA5, TAPT1, BHLHE41, CHD5, PDCD1LG2, USP15, CMPK2, RNF114, CSDE1, MINDY2, SP4, FBXL17, LRIG1, L3MBTL3,
PPP1R9A, COX7A2L, RASL11B, NAA50, PPP1R21, LIMA1, TMEM168, CAMTA1, MAP3K9, DNM1L, GMNC, MFSD6, PLEKHA3, THRA, MYRF, RBM20, SCRN3, PPP1R10, ABHD5, SLAIN2, EGLN3, ATL3, MAPRE1, DDX5, LAPTM4A,
MAPK6, ZNF367, MAP1B, RACGAP1, ZFPM2, MECP2, FBXW11, KDM2A, SALL1, CMPK1, PAG1, NEDD4L, CRIM1, PPP1R15B, STK33, RYR3, RPA2, TAFA1, STC1, ERBIN, GATAD2B, SOCS6, DIP2A, SACS, PER1,
KLF10, DEDD, GPR137C, YWHAG, LDAF1, FAM199X, FOXJ3, EIF4G2, TACC1, ARHGEF11, NOL4, ITPR1, TES, ATP1B4, VANGL1, TMEM64, AP2B1, CDC37L1, MMP2, IGF1, OSBPL6, TCEAL1, ZHX2, MIDN, CALD1,
TGFB1I1, FASTK, UBE2W, ST8SIA2, ARL4A, KLHL28, SYT6, GNS, MAP3K5, SMAD5, PHTF2, PAN3, BIRC6, MACROD2, HYCC2, UXS1, UBE3A, NIBAN1, PPP6R2, TPRG1L, UBXN2A, CIT, NEURL1B, TIMP2, CSNK1G1,
BTF3L4, HEG1, RFX5, TRIP10, PDE3B, BICD2, CNOT7, DCAF8, SGIP1, A1CF, PIP4K2C, SLC41A1, MCC, GPT2, BRMS1L, PRR14L, RECK, U2SURP, LATS2, UBE2B, TRERF1, NDEL1, MTURN, TSPAN9, STAT3,
HERC3, FOXA1, ZFC3H1, CLIP4, MYNN, NPAT, FBXO31, NEUROG1, ROCK2, PTPRD, GDNF, MYT1, SHC3, CPEB4, WDR1, IQSEC2, SPOPL, KDM1B, ZNF148, SHOC2, TRAPPC10, ZXDA, FOXQ1, RASGEF1A, ATG2B,
ERBB4, N4BP1, FBXO10, CAMSAP1, ESRP1, ZNF512B, TMEM167B, KIAA1191, SETBP1, ELAVL2, KIAA0513, TRIM3, USP6, RUNDC1, MKRN3, MED14, CNOT12, CCSER2, CBLL1, PRDM8, ANKRD12, TESMIN, PRDM4, ZFP91, CREB5,
PARP8, OGT, CDKN1A, ENPP4, FRMPD4, NF1, PFN2, LDLRAD3, SLC25A23, CAPRIN1, TMEM50B, BNC2, VGLL3, ERC1, PKIA, ITK, ERCC6, ARL13B, LRP1B, MAP7, ZFHX4, EDNRB, ARK2N, EGR2, RORC,
ETV1, DNAJB9, MARCHF5, SUMF1, GCC2, NEK9, LASP1, YTHDF2, MAPRE3, DLG5, MAP4, LIMK1, MAP3K12, BBX, TNFSF11, LRCH1, RNF2, MYBL1, SNX16, TMTC2, SFMBT1, PITPNA, OSM, RAB5C, GPR158,
RBMS2, ZFPM1, LEFTY1, ZNRF3, FOXP1, TBC1D9, PTEN, ZNF2, DENND10, VPS13C, SLC45A4, VASH2, GRAMD1A, SOBP, CHD9, MYLK, CUX2, ERBB3, DPP8, GLIS3, ATP13A3, MAPK1, DUSP8, MAP3K8, SCN1A,
PXYLP1, ITGA11, FHIP2B, CEP57, TBL1X, BTG1, COL4A3, PIP4P1, MAML3, SH3PXD2A, VCP, DKK1, TMBIM6, COBLL1, LAMP2, SLC17A7, ACSL4, ATXN1L, KIF5A, TOX, PLSCR4, LCOR, SP3, ZBTB11, HIPK3,
KMT5B, MTMR4, E2F1, HAND2, SCAMP5, ZBTB4, SLC24A2, WARS2, LRP4, PLCL1, USP32, CREB1, CACNB1, TBC1D12, ANKFY1, RAD18, SCAI, MBD2, BCL6, STK38, ATF6B, MTUS1, RPS6KA3, PPP3CA, LNPK,
CSRNP3, CCDC71L, GBF1, UBFD1, HMGB3, KPNA1, ZNF202, NEUROG2, SOX5, ZBTB41, SRGAP3, PTGFRN, XRRA1, CREBRF, SEPTIN2, EPHB4, UNKL, SNX13, AFF1, PFKFB3, NCOA7, CDKN2B, RNF180, NFIB, ABI1,
NCOA3, SULF1, SCN2B, PANK3, CX3CL1, NAA30, RUBCN, ATXN7L1, FNBP1L, TEAD1, RAB11FIP4, SYNPO2, MIB1, HAND1, NALF1, EIF5, STX6, LEFTY2, TBCEL, FGF4, PPP6R3, CAMK2N2, ZDHHC9, ARHGEF17, BARX2,
SLC6A8, TENT2, SYDE1, CNOT6L, ZRANB1, DMRTA2, TFAP4, TOLLIP, TSC1, UBN2, MYT1L, TGOLN2, ITGA4, RLIM, KLF11, POC1B-GALNT4, GPR12, GALNT4, YES1, GABBR2, ADIPOR2, RAB5B, TBX3, ITCH, ANKRD13C,
FBXO45, MICOS10-NBL1, ANKRD13B, NBL1, NFYA, ABCG4, FMNL3, PTPRT, NFAT5, NR2F2, TMEM217, BCL7A, TNRC18, TENM1, ANKRD50, SRSF2, RAPGEF2, OSBP2, RORA, STK11, DCAF7, SPTY2D1, SCAMP2, AKT3, MXD1,
KIT, SFXN5, NOL4L, FGD6, MAP3K3, SLF2, FOXK2, CHIC1, SOX21, GGACT, TSPYL2, SPRED1, HNRNPUL2, GRK3, DNM2, SYNC, SYNM, COL19A1, ICMT, SMARCC2, RAB37, SYT1, SH3BP5, MYO5B, PLAG1,
ATG2A, TENT5C, PLEKHO2, LARP4, TMEM127, CACUL1, ANK2, ANKRD33B, COL4A4, CACNA1C, RB1, SMAD4, DNAL1, PANX2, ATG7, PTPRJ, ANKH, NHLH1, TCF4, MOB3B, LRCH2, FAM131B, IKZF4, FAF2, SAMD8,
MID1, PARD6B, SUSD6, ZDHHC1, DYNLT5, ERO1B, SKI, SDC1, DDX3Y, NUFIP2, GTPBP2, PCDHA5, PCDHA13, SLC2A4RG, CABLES1, PCDHAC2, PCDHA4, PCDHA12, PCDHA8, PCDHAC1, PCDHA2, PCDHA11, PCDHA1, PCDHA10, PCDHA3,
NACC2, PCDHA6, KCNJ10, PCDHA7, PCDHA9, RUNX3, STXBP5, SLC24A4, MIER3, MAML1, CELSR2, EPHA2, KCNJ12, SHANK2, MTMR3, SLC12A7, PREX1, DDX3X, FBXO28, NAV2, MMP14, KCNK10, AAK1, PIK3R1, GRM5,
ADAR, KHNYN, APC, MAPK4, PAFAH1B1, FRS2, CUX1, PRRG4, ZBTB7A, RRP1B, PWWP2B, ARHGEF7, TNRC6B, PCMTD1, SLC5A3, AP1G1, MAP4K4, DICER1, BRWD3, GRIN2A, KLF12, UBTF, KDM6B, RAB11A, ELK4,
CDC42BPB, TAOK1, VAPA, PHIP, WNK3, EFNB1, TFAP2B, BCAT1, IGF2BP1, MBNL3, CIC, MRTFB, SNTB2, REPS2, KIAA1549L, PAK2, KLF13, ZNF618, GOPC, DYRK1A, MARCHF1, ABHD2, MTF1, ATRN, AGPS,
TNRC6A, DOK6, GFRA1, ETNK1, MYOCD, AFG2A, FAM168B, GPR180, CDH6, USF3, C11orf87, PHC3, CLUH, MGA, CREBZF, ABL2, EEIG1, SLC1A2, RICTOR, PLCXD3, RUNX2, WWC2, RTN2, AKAP13, LARP4B,
ZCCHC24, ARHGAP35, SLC4A7, NSD2, CNOT6, SPRY4, RAB8B, BCL2L2, KCNA1, POU2F1, RIMKLA, GDF11, CELF1, ZBTB46, PAQR5, NEUROD2, CCDC50, SCUBE3, CFAP44, HIC2, SELENOI, DTX3L
